Organism: Mus musculus
Source: DIANA-TarBase v9

Targets supported by HITS-CLIP (6):
- Ndufaf4 (NADH:ubiquinone oxidoreductase complex assembly factor 4)
- Osgin2 (oxidative stress induced growth inhibitor family member 2)
- Zfr (zinc finger RNA binding protein)
- Impdh1 (inosine monophosphate dehydrogenase 1)
- Plec (plectin)
- Bcas2 (BCAS2 pre-mRNA processing factor)

microRNA: mmu-miR-489-3p
